Relations of Homo sapiens DEFB1 in MSigDB transcription factor motif sets, through Pathway Commons

DEFB1 has its expression controlled by CEBPA; CEBPD.